Organism: Homo sapiens
Source: Gene Ontology annotations
Aspect: biological process
Evidence codes: IBA biological aspect of ancestor; IDA direct assay; IEA electronic annotation; IMP mutant phenotype; IPI physical interaction; ISS sequence or structural similarity

Genes annotated directly (16):
- AGO1 (argonaute RISC component 1): involved in, IDA PMID:18771919
- DDX5 (DEAD-box helicase 5): involved in, IDA PMID:23788676
- DHX34 (DExH-box helicase 34): involved in, IMP PMID:23828042
- DIS3L2 (DIS3 like 3'-5' exoribonuclease 2): involved in, IMP PMID:23756462; IEA
- EXOSC10 (exosome component 10): involved in, IMP PMID:17545563
- EXOSC4 (exosome component 4): involved in, IMP PMID:17545563
- EXOSC9 (exosome component 9): involved in, IMP PMID:17545563
- NBAS (NBAS subunit of NRZ tethering complex): involved in, IMP PMID:23828042
- NBDY (negative regulator of P-body association): involved in, IDA PMID:27918561
- RC3H1 (ring finger and CCCH-type domains 1): involved in, IDA PMID:25026078; ISS; IEA
- SKIC2 (SKI2 subunit of superkiller complex): involved in, IPI PMID:35120588
- SKIC3 (SKI3 subunit of superkiller complex): involved in, IPI PMID:35120588; IBA
- SKIC8 (SKI8 subunit of superkiller complex): involved in, IPI PMID:35120588
- THRAP3 (thyroid hormone receptor associated protein 3): involved in, IDA PMID:20123736
- UPF1 (UPF1 RNA helicase and ATPase): involved in, IMP PMID:23828042
- XRN1 (5'-3' exoribonuclease 1): involved in, IMP PMID:17545563; IEA; IBA

Genes annotated directly: involved in, IBA (7):
- XRN2 (5'-3' exoribonuclease 2)
- EXOSC3 (exosome component 3)
- MRTO4 (MRT4 homolog, ribosome maturation factor)
- NCBP2L (nuclear cap binding protein subunit 2 like)
- EXOSC2 (exosome component 2)
- NCBP2 (nuclear cap binding protein subunit 2)
- DXO (decapping exoribonuclease)

Genes annotated directly: involved in, IEA (6):
LSM1 LSM4 PNRC1 DIS3 PNRC2 LSM7

Complexes and other annotated entities (1):
- SKI complex: involved in, IPI PMID:35120588

Further genes annotated to more specific terms (88):
ANGEL1, ATM, CNOT1, CNOT10, CNOT11, CNOT12, CNOT2, CNOT3, CNOT4, CNOT6, CNOT6L, CNOT7, CNOT8, CNOT9, CPSF2, CPSF3, CSDE1, CSTF2, CTIF, DCP1A, DCP1B, DCP2, DCPS, DDX6, EDC3,
EDC4, EIF3E, EIF4A3, EXOSC1, EXOSC5, EXOSC6, EXOSC7, EXOSC8, GSPT1, HBS1L, LSM10, LSM11, LSM2, LSM3, LSM5, LSM6, MAGOH, MAGOHB, MTPAP, N4BP2, NCBP1, NOCT, NT5C3B, PABPN1L, PAN2,
PAN3, PARN, PATL1, PATL2, PDE12, PDE6C, PELO, PNLDC1, PYM1, RBM8A, RC3H2, RNPS1, SAMD4A, SAMD4B, SMG1, SMG5, SMG6, SMG7, SMG8, SMG9, SNRPB, SNRPD3, SNRPE, SNRPF, SNRPG,
SSB, SWT1, SYMPK, TENT2, TENT4B, TESK1, UPF2, UPF3B, ZC3H12A, ZCCHC7, ZFP36, ZFP36L1, ZFP36L2

GO term: nuclear-transcribed mRNA catabolic process
The chemical reactions and pathways resulting in the breakdown of nuclear-transcribed mRNAs in eukaryotic cells.
Identifier: GO:0000956
Synonyms: nuclear mRNA breakdown; nuclear mRNA catabolism; nuclear mRNA degradation
Parent terms: is a mRNA catabolic process
Child terms with annotated genes: nuclear-transcribed mRNA catabolic process, nonsense-mediated decay (28); nuclear-transcribed mRNA catabolic process, deadenylation-dependent decay (45); nuclear-transcribed mRNA poly(A) tail shortening (23); deadenylation-dependent decapping of nuclear-transcribed mRNA (18); nuclear-transcribed mRNA catabolic process, deadenylation-independent decay (8); nuclear-transcribed mRNA catabolic process, non-stop decay (5); nuclear-transcribed mRNA catabolic process, no-go decay (6); nuclear mRNA surveillance (14); histone mRNA catabolic process (22)
